enlarged scrotum
Mus musculus, Mouse Genome Informatics, Mammalian Phenotype annotations of single-gene genotypes

increased size of the external sac of skin that encloses the testes

Identifier: MP:0001150
Synonyms: increased scrotum size
Parent terms: is a abnormal scrotum morphology

Genes whose perturbation gives this phenotype (2):
- hubb (hyper-unconjugated bilirubinemia): hubb/hubb PMID:4086788
- Rgsc1085: Rgsc1085/Rgsc1085<+>
